Organism: Mus musculus
Source: CellMarker 2.0
Tissue: Small intestinal crypt
Condition: normal

Marker genes (1):
- Lgr5 (leucine rich repeat containing G protein coupled receptor 5): experiment (PMID 34253926)

Cell type: Stem cell, Small intestinal crypt
Cell Ontology: CL:0000034
Papers: An unsupervised method for physical cell interaction profiling of complex tissues. Nature methods 2021 (PMID 34253926)
